Organism: Escherichia coli K-12
Source: Gene Ontology annotations
Aspect: molecular function
Evidence codes: IBA biological aspect of ancestor

Genes annotated directly (2):
- waaJ (UDP-glucose:(glucosyl)LPS alpha-1,2-glucosyltransferase): enables, IBA
- waaO (UDP-D-glucose:(glucosyl)LPS alpha-1,3-glucosyltransferase): enables, IBA

Further genes annotated to more specific terms (5):
- otsA (trehalose-6-phosphate synthase)
- waaG
- bcsA (cellulose synthase catalytic subunit)
- ycjT (kojibiose phosphorylase)
- glgA (glycogen synthase)

GO term: glucosyltransferase activity
Catalysis of the transfer of a glucosyl group to an acceptor molecule, typically another carbohydrate or a lipid.
Identifier: GO:0046527
Parent terms: is a hexosyltransferase activity
Child terms with annotated genes: cellulose synthase activity (1); kojibiose phosphorylase activity (1); alpha-1,4-glucan glucosyltransferase (NDP-glucose donor) activity (1); UDP-glucosyltransferase activity (6)
